nucleoside diphosphate phosphatase activity (GO:0017110)
Mus musculus, miEAA, GO Annotations indirect mature

microRNAs (23):
mmu-miR-125b-5p, mmu-miR-1187, mmu-miR-1901, mmu-miR-466a-5p, mmu-miR-466l-5p, mmu-miR-24-3p, mmu-miR-5106, mmu-miR-466e-5p, mmu-miR-181a-5p, mmu-miR-149-5p, mmu-miR-466d-5p, mmu-miR-758-3p, mmu-miR-466k, mmu-miR-3089-5p, mmu-miR-1198-5p, mmu-miR-124-3p, mmu-miR-17-5p, mmu-miR-742-3p, mmu-miR-511-3p, mmu-miR-466p-5p, mmu-miR-26a-5p, mmu-miR-19b-3p, mmu-miR-466i-5p
